27-Hydroxylase Deficiency
Rattus norvegicus, PathWhiz, Enrichment Map gene sets

Identifier: PW000697
Note: members projected from human orthologs

Genes (17):
Lipa, Cyp8b1, Slc27a5, Scp2, Cyp27a1, Hsd17b4, Cyp39a1, Ch25h, Amacr, Cyp7b1, Hsd3b7, Cyp7a1, Cyp46a1, Akr1d1, Akr1c1, Acox2, Baat
